Organism: Rattus norvegicus
Source: Rat Genome Database, Mammalian Phenotype annotations

Genes whose perturbation gives this phenotype (4):
- Nlgn3 (neuroligin 3): PMID:28958035; PMID:24773431
- Fmr1 (fragile X messenger ribonucleoprotein 1): PMID:24773431
- Cacna1c (calcium voltage-gated channel subunit alpha1 C): PMID:29739816
- Shank2 (SH3 and multiple ankyrin repeat domains 2): PMID:29970986

Phenotype: abnormal social play behavior
behavior performed in the absence of normal stimuli or behavior elicited by normal stimuli but not followed to the completion of the ritualized behavior pattern that is associated with the socialization of an individual into the group
Identifier: MP:0020437
Synonyms: abnormal social play behaviour
Parent terms: is a abnormal social/conspecific interaction behavior
